Organism: Caenorhabditis elegans
Source: Alliance of Genome Resources disease annotations
Evidence codes: IEA electronic annotation

Associated genes (2):
- cpd-2 (Peptidase M14 domain-containing protein): implicated via orthology, IEA based on CPN1 (Hsa)
- egl-21: implicated via orthology, IEA based on CPN1 (Hsa)

Disease: carboxypeptidase N deficiency
A plasma protein metabolism disease characterized by low levels of carboxypeptidase N in the serum that may result in episodic angioedema, chronic urticaria, asthma and/or allergic hypersensitivity that has material basis in homozygous or compound heterozygous mutation in the CPN1 gene on chromosome 10q24.2.
Identifier: DOID:0111583
Synonyms: anaphylotoxin inactivator deficiency; CPND; deficiency of carboxypeptidase B
Parent terms: is a autosomal recessive disease; is a plasma protein metabolism disease; is a amino acid metabolic disorder
